Organism: Mus musculus
Source: Mouse Genome Informatics, Mammalian Phenotype annotations of single-gene genotypes

Genes whose perturbation gives this phenotype (225):
- Pt: Pt/Pt<+>; Pt/Pt
- Rpl31 (ribosomal protein L31): Rpl31<Dts>/Rpl31<+>; Rpl31<Dts-2J>/Rpl31<+>
- Mut1681: Mut1681/Mut1681<+>
- Rgsc1683: Rgsc1683/Rgsc1683<+>
- nur47: nur47/nur47
- Tz: Tz/Tz<+>
- Mv: Mv/Mv<+> PMID:1180391
- vtd: vtd/vtd
- Tgif1: Tgif1<tm1Pah>/Tgif1<tm1Pah> PMID:16705179
- Mhdakta32: Mhdakta32/Mhdakta32<+>
- Rgsc473: Rgsc473/Rgsc473<+>
- Qd: Qd/Qd<+>
- Gena26: Gena26/Gena26<+>
- Ndc1: Ndc1<sks>/Ndc1<sks> PMID:3220432
- Jsr: Jsr/Jsr<+> PMID:10051313
- Fgfr3: Fgfr3<tm1Dor>/Fgfr3<tm1Dor> PMID:8630492; Fgfr3<tm1Wei>/Fgfr3<tm1Wei> PMID:10200283; Fgfr3<tm2Schl>/Fgfr3<tm2Schl> PMID:17360456; 1 more
- Mut1264: Mut1264/Mut1264<+>
- Hk: Hk/Hk<+>; Hk/Hk
- jg: jg/jg
- Dmrt2: Dmrt2<tm1Rjo>/Dmrt2<tm1Rjo> PMID:16387292
- skax5: skax5/skax5 PMID:12955145
- rh: rh/rh PMID:4837306
- Igf2bp1: Igf2bp1<Gt(OST33739)Lex>/Igf2bp1<Gt(OST33739)Lex> PMID:15121863
- tkb: tkb/tkb
- Cyp26a1: Cyp26a1<tm1Hmd>/Cyp26a1<tm1.1Hmd> PMID:11157777
- Dsht: Dsht/Dsht<+>
- Mhdakta20: Mhdakta20/Mhdakta20<+>
- tk: tk/tk
- Noto: Noto<tm2.1(Foxj1)Gos>/Noto<tm2.1(Foxj1)Gos> PMID:22357932
- Epha1: Epha1<tm1Sld>/Epha1<tm1Sld> PMID:18802966
- Rgsc602: Rgsc602/Rgsc602<+>
- Rgsc881: Rgsc881/Rgsc881<+>
- f: f/f PMID:17246696
- Plvap: Plvap<tm1.2Rvst>/Plvap<tm1.2Rvst> PMID:23237953
- T2: T2<Tg(H2K)1Art>/T2<+> PMID:7589801
- Sfn: Sfn<Er>/Sfn<Er> PMID:6746880
- Mhdakta31: Mhdakta31/Mhdakta31<+>
- Ccn3: Ccn3<tm1Cabo>/Ccn3<+> PMID:18289368; Ccn3<tm1Cabo>/Ccn3<tm1Cabo> PMID:18289368
- Mhdakta36: Mhdakta36/Mhdakta36<+>
- b2b635Clo: b2b635Clo/b2b635Clo
- Rpl24: Rpl24<Bst>/Rpl24<+> PMID:10049578
- Gena318: Gena318/Gena318<+>
- Mut1679: Mut1679/Mut1679<+>
- Mhdakta18: Mhdakta18/Mhdakta18<+>
- Csf1r: Csf1r<tm1Ers>/Csf1r<tm1Ers> PMID:11756160
- Kw: Kw/Kw<+>
- Rgsc387: Rgsc387/Rgsc387<+>
- Gen1: Gen1<Tn(pb-Act-RFP)1.1Zhu>/Gen1<Tn(pb-Act-RFP)1.1Zhu> PMID:29483821
- dblr: dblr/dblr PMID:12648495
- Brca2: Brca2<tm1Cbl>/Brca2<tm1Cbl> PMID:9398843
- snol: snol/snol
- mpc275H: mpc275H/mpc275H PMID:27534441
- Rgsc1590: Rgsc1590/Rgsc1590<+>
- Fn1 (fibronectin 1): Fn1<tm2.1Ref>/Fn1<tm2.1Ref> PMID:17591922
- Sfrp2: Sfrp2<tm1Ktas>/Sfrp2<tm1Ktas> PMID:18729207
- Sall4 (spalt like transcription factor 4): Sall4<tm1Ryn>/Sall4<+> PMID:16790473; Sall4<tm2Ryn>/Sall4<+> PMID:16790473
- Mhdakta21: Mhdakta21/Mhdakta21<+>
- Bmp7: Bmp7<Tg(BCL2)114Cro>/Bmp7<Tg(BCL2)114Cro> PMID:9013703
- Kntc1: Kntc1<jgl>/Kntc1<jgl>
- Mhdakta5: Mhdakta5/Mhdakta5<+>
- skax4: skax4/skax4 PMID:12955145
- Tht: Tht/Tht<+> PMID:7672577
- b2b2738Clo: b2b2738Clo/b2b2738Clo
- l11Jus48: l11Jus48/l11Jus48<+> PMID:12955145
- Rplp1: Rplp1<tm1.1Melt>/Rplp1<tm1.2Melt> PMID:24959908
- Dll3: Dll3<oma>/Dll3<oma> PMID:15153675; Dll3<pu-J>/Dll3<pu-J>; Dll3<pu-2J>/Dll3<pu-2J>
- Sox9: Sox9<tm1.2Ksec>/Sox9<+> PMID:36343245
- skax29: skax29/skax29
- Prickle1: Prickle1<tm1Asw>/Prickle1<tm1.2Asw> PMID:25190059
- Trip13: Trip13<Gt(RRB047)Byg>/Trip13<Gt(RRB047)Byg> PMID:17696610
- Mhdakta35: Mhdakta35/Mhdakta35<+>
- Rgsc811: Rgsc811/Rgsc811<+>
- Rps21: Rps21<em1Utr>/Rps21<+> PMID:33949947
- Epha2: Epha2<Gt(ROSABetageo)CN3Yiw>/Epha2<Gt(ROSABetageo)CN3Yiw> PMID:11287184
- Rps12: Rps12<em1.1Nbakr>/Rps12<+> PMID:37272618
- Mhdawbs1: Mhdawbs1/Mhdawbs1<+>
- Eda: Eda<Ta>/Y PMID:13103353; Eda<Ta>/Eda<Ta> PMID:13103353; Eda<Ta-9J>/Y; 9 more
- Traf6: Traf6<tm1Jino>/Traf6<tm1Jino> PMID:12060722
- Rgsc141: Rgsc141/Rgsc141<+>
- Rpl5: Rpl5<Skax23-Jus>/Rpl5<+> PMID:34464976
- Mhdakta12: Mhdakta12/Mhdakta12<+>
- Mhdakta19: Mhdakta19/Mhdakta19<+>
- Mfsd12: Mfsd12<gr>/Mfsd12<gr>
- skax3: skax3/skax3 PMID:12955145
- Cyp51: Cyp51<tm1.1Bfro>/Cyp51<tm1.1Bfro> PMID:21705796
- Pa2g4: Pa2g4<Gt(OST186047)Lex>/Pa2g4<Gt(OST186047)Lex> PMID:19094237
- Apaf1: Apaf1<fog>/Apaf1<fog> PMID:9216040; Apaf1<fog>/Apaf1<ytj> PMID:23892366
- Vangl2: Vangl2<Lp>/Vangl2<+> PMID:16571627; Vangl2<Lp-m1Jus>/Vangl2<+> PMID:11401449; Vangl2<ska17>/Vangl2<ska17> PMID:21404367; 1 more
- Tbx1: Tbx1<tm1(Fgf8)Vite>/Tbx1<+> PMID:16696966
- Mut607: Mut607/Mut607<+>
- Pxdn: Pxdn<mhdakta048>/Pxdn<mhdakta048> PMID:24895407
- Cbs: Cbs<tm1Unc>/Cbs<tm1Unc> PMID:15622513
- Surf1: Surf1<tm1Zev>/Surf1<tm1Zev> PMID:12566387
- Cyld: Cyld<tm1.1Gmos>/Cyld<tm1.1Gmos> PMID:19412431
- Mesp2 (mesoderm posterior 2): Mesp2<tm7.1(mespb)Ysa>/Mesp2<tm7.1(mespb)Ysa> PMID:11973278
- Thap11 (THAP domain containing 11): Thap11<em1Poche>/Thap11<em1Poche> PMID:35013307
- Knk: Knk/Knk<+> PMID:19877283
- Brca1: Brca1<tm2Arge>/Brca1<tm2Arge> PMID:11358863
- Rgsc241: Rgsc241/Rgsc241<+>
- Mut1454: Mut1454/Mut1454<+>
- Mysm1: Mysm1<tm1a(KOMP)Wtsi>/Mysm1<tm1a(KOMP)Wtsi>; Mysm1<tm1a(KOMP)Wtsi>/Mysm1<tm1a(KOMP)Wtsi> PMID:24721909
- Twsg1: Twsg1<tm1Nosa>/Twsg1<tm1Nosa> PMID:12665593; Twsg1<tm1Emdr>/Twsg1<tm1Emdr> PMID:14681194; Twsg1<tm1Dgen>/Twsg1<tm1Dgen>; 2 more
- us: us/us PMID:7906966
- Ctnnb1: Ctnnb1<tm1(Nfkbia)Rsu>/Ctnnb1<+> PMID:11585809
- Axin1: Axin1<Fu-ki>/Axin1<+>; Axin1<Fu-kb>/Axin1<+>
- Crkl: Crkl<tm1Hkp>/Crkl<tm1Hkp> PMID:12082638
- skax24: skax24/skax24
- Spred1: Spred1<tm1Hiin>/Spred1<tm1Hiin> PMID:15630138
- Psen1: Psen1<tm1Shn>/Psen1<tm1Shn> PMID:9160754; Psen1<tm2Psgh>/Psen1<tm2Psgh> PMID:11804702; Psen1<tm4.1Shn>/Psen1<tm4.1Shn> PMID:25741723; 1 more
- dm: dm/dm
- skax6: skax6/skax6
- Crpt: Crpt<1R>/Crpt<+>
- smc: smc/smc
- Rf: Rf/Rf<+>
- Bmp2: Bmp2<tm1Brd>/Bmp2<tm1Mis> PMID:18769073
- Mhdakta38: Mhdakta38/Mhdakta38<+>
- Igf2r: Igf2r<tm1Wag>/Igf2r<+> PMID:7984240; Igf2r<tm1Wag>/Igf2r<tm1Wag> PMID:7984240; Igf2r<tm1.1Rlj>/Igf2r<+> PMID:12507915; 6 more
- Tfpi: Tfpi<tm1Gjb>/Tfpi<tm1Gjb> PMID:9819035
- Lfng: Lfng<tm1Seco>/Lfng<tm1Seco> PMID:18234727; Lfng<m1Btlr>/Lfng<m1Btlr>
- Sox11: Sox11<tm1.2Vlf>/Sox11<tm1.2Vlf> PMID:20596238
- Mdfi: Mdfi<tm1Krt>/Mdfi<tm1Krt> PMID:9799236
- vtab: vtab/vtab
- Chst14: Chst14<tm1.1Msch>/Chst14<tm1.1Msch> PMID:23360803
- Mhdakta28: Mhdakta28/Mhdakta28<+>
- Mycn: Mycn<tm2Nagy>/Mycn<+> PMID:9635194; Mycn<tm2.1Nagy>/Mycn<+> PMID:9635194
- Scrib: Scrib<Crc>/Scrib<+> PMID:10862153; Scrib<crn2>/Scrib<crn2> PMID:21515572
- skax27: skax27/skax27
- Ptch1: Ptch1<mes>/Ptch1<mes>; Ptch1<dl>/Ptch1<tm1Mps> PMID:23897749; Ptch1<dl>/Ptch1<tm1Zim> PMID:23897749
- Trp53: Trp53<tm1.1Manf>/Trp53<tm1.1Manf> PMID:24013501
- Mhdakta30: Mhdakta30/Mhdakta30<+>
- Tal (talipes): Tal/Tal
- Pofut1: Pofut1<cax>/Pofut1<cax> PMID:19161597
- skax25: skax25/skax25
- Q: Q/Q<+>
- Pole4 (polymerase (DNA-directed), epsilon 4 (p12 subunit)): Pole4<tm1(KOMP)Vlcg>/Pole4<tm1(KOMP)Vlcg> PMID:29754823
- Rgsc301: Rgsc301/Rgsc301<+>
- Dse: Dse<tm1Mmac>/Dse<tm1Mmac> PMID:19687302
- Mhdadcc2: Mhdadcc2/?
- Lrp6: Lrp6<Cd>/Lrp6<+> PMID:10545599; Lrp6<Cd>/Lrp6<Cd>; Lrp6<Gw>/Lrp6<+> PMID:15384171; 6 more
- Cask: Cask<Tg(Bnlf1)1Wln>/Cask<Tg(Bnlf1)1Wln> PMID:8494785
- tmgc28: tmgc28/tmgc28
- Sp8: Sp8<tm1Aman>/Sp8<+> PMID:14597661
- Mut1556: Mut1556/Mut1556<+>
- Mhdakta29: Mhdakta29/Mhdakta29<+>
- Mut1397: Mut1397/Mut1397<+>
- Mhdakta24: Mhdakta24/Mhdakta24<+>
- Nog: Nog<tm1Amc>/Nog<+> PMID:16598734
- Aft: Aft/Aft<+>; Aft/Aft<+> PMID:12514744
- Pgap3: Pgap3<tm1.1Ymra>/Pgap3<tm1.1Ymra> PMID:22227195
- Nsdhl: Nsdhl<Bpa-1H>/Nsdhl<+> PMID:6682087
- Grhl3: Grhl3<tm1Jane>/Grhl3<tm1Jane> PMID:14608380
- Cdx2: Cdx2<tm1Fbe>/Cdx2<+> PMID:9052785
- Mthfr: Mthfr<tm1Rzn>/Mthfr<tm1Rzn> PMID:11181567
- Shmu: Shmu/Shmu<+> PMID:15384171
- Zbtb16: Zbtb16<tm1Ppp>/Zbtb16<tm1Ppp> PMID:10835630; Zbtb16<lu>/Zbtb16<lu>; Zbtb16<lu-Sfd>/Zbtb16<lu-Sfd> PMID:6067640
- Gena119: Gena119/Gena119<+>
- Etl4: Etl4<Gt(6LSN)6029Gos>/Etl4<Gt(6LSN)6029Gos> PMID:9706697; Etl4<Gt(pU8)80211Imeg>/Etl4<Gt(pU8)80211Imeg> PMID:16204209
- Vtl2: Vtl2/Vtl2<+> PMID:15384171
- Tl5: Tl5/Tl5<+>
- Rps7: Rps7<Mtu>/Rps7<+> PMID:23382688; Rps7<Zma>/Rps7<+> PMID:23382688
- skax1: skax1/skax1 PMID:12955145
- mea: mea/mea PMID:608946; mea<J>/mea<J>; mea<2J>/mea<2J>
- Mut1048: Mut1048/Mut1048<+>
- tmgc17: tmgc17/tmgc17
- Rpl38: Rpl38<Rbt>/Rpl38<+> PMID:8995757; Rpl38<Ts>/Rpl38<+> PMID:14779008; Rpl38<Tss>/Rpl38<+> PMID:10889952
- Dbf: Dbf/Dbf<+> PMID:9062079
- Zic3: Zic3<Bn>/Zic3<+> PMID:10861288; Zic3<Bn>/Zic3<Bn> PMID:10861288; Zic3<Ka>/Zic3<+> PMID:15384171; 4 more
- Dvl2: Dvl2<tm1Awb>/Dvl2<tm1Awb> PMID:12421720
- Scube3: Scube3<m1Mhda>/Scube3<m1Mhda> PMID:27815347; Scube3<m1Btlr>/Scube3<m1Btlr> PMID:34142127
- Tbx6: Tbx6<rv>/Tbx6<rv> PMID:4073528
- Rgsc1571: Rgsc1571/Rgsc1571<+>
- Celsr1: Celsr1<tm1.1Fati>/Celsr1<tm1.1Fati> PMID:19357712
- Rgsc431: Rgsc431/Rgsc431<+>
- Mhdakta33: Mhdakta33/Mhdakta33<+>
- Jag2 (jagged 2): Jag2<sm>/Jag2<sm>
- Rgsc366a: Rgsc366a/Rgsc366a<+>
- Aebp1: Aebp1<tm1Mdl>/Aebp1<tm1Mdl> PMID:11438679
- Rgsc1350: Rgsc1350/Rgsc1350<+>
- Tks: Tks/Tks<+>
- Chsy1: Chsy1<skt>/Chsy1<skt>; Chsy1<skt>/Chsy1<tm1Lex> PMID:31754016
- Pax1: Pax1<un-i>/Pax1<un-i> PMID:16093716; Pax1<un>/Pax1<un> PMID:24538930; Pax1<tm1Neu>/Pax1<tm1Neu> PMID:9671740; 2 more
- Dst: Dst<tm1Efu>/Dst<tm1Efu> PMID:7736575
- Usf2: Usf2<tm1Msw>/Usf2<tm1Msw> PMID:9520440
- Tmgc16: Tmgc16/Tmgc16; Tmgc16/Tmgc16<+>
- kkt: kkt/kkt PMID:10656775; kkt/kkt<+> PMID:10656775
- Rgsc493: Rgsc493/Rgsc493<+>
- Bolt: Bolt/Bolt<+>
- skax28: skax28/skax28
- Gem184: Gem184/Gem184<+>
- rg: rg/rg
- Fzd7: Fzd7<tm1.1Nat>/Fzd7<tm1.1Nat> PMID:23095888
- T (brachyury, T-box transcription factor T): T<Tg(MT2A-Myc)137Misu>/T<+> PMID:10723731; T<11J>/T<+>
- Mhdakta1: Mhdakta1/Mhdakta1<+>
- Zic2: Zic2<Ku>/Zic2<+> PMID:14651926
- Fgf9: Fgf9<Eks>/Fgf9<+> PMID:12140681
- skax21: skax21/skax21
- Tal44H: Tal44H/Y
- skax20: skax20/skax20
- Nkx3-2: Nkx3-2<tm1Bobh>/Nkx3-2<tm1Bobh> PMID:12204261; Nkx3-2<tm1Bobh>/Nkx3-2<+> PMID:10449756; Nkx3-2<tm1Tno>/Nkx3-2<tm1Tno> PMID:10886375
- Dlg1: Dlg1<Gt(gt1.8geo)1Ber>/Dlg1<Gt(gt1.8geo)1Ber> PMID:11238884
- Axin2: Axin2<M1J>/Axin2<+>
- Lmx1a (LIM homeobox transcription factor 1 alpha): Lmx1a<dr-10J>/Lmx1a<dr-10J>; Lmx1a<dr-11J>/Lmx1a<dr-11J>
- Fos: Fos<tm1Pa>/Fos<tm1Pa> PMID:1423615
- Hes7: Hes7<tm1Kag>/Hes7<+> PMID:11641270; Hes7<tm2Kag>/Hes7<+> PMID:15170214; Hes7<tm2.1Dihz>/Hes7<+> PMID:22326607; 2 more
- Ror2: Ror2<tm1Anec>/Ror2<tm1Anec> PMID:18353862
- Myo10: Myo10<tm1a(KOMP)Wtsi>/Myo10<tm1a(KOMP)Wtsi> PMID:29229982; Myo10<tm1d(KOMP)Wtsi>/Myo10<tm1d(KOMP)Wtsi> PMID:29229982
- Edaradd (EDAR associated via death domain): Edaradd<cr>/Edaradd<cr> PMID:24539712; Edaradd<cr-2J>/Edaradd<cr-2J>; Edaradd<cr-Btlr>/Edaradd<cr-Btlr>
- Mut1139: Mut1139/Mut1139<+>
- Edar: Edar<dl>/Edar<dl> PMID:5361555; Edar<Tg(OVE1B)Ove>/Edar<Tg(OVE1B)Ove> PMID:2622338; Edar<dl-Btlr>/Edar<dl-Btlr>
- Nrarp: Nrarp<tm1Ybes>/Nrarp<tm1Ybes> PMID:21795391
- Smurf2: Smurf2<tm1Yez>/Smurf2<tm1Yez> PMID:22045334
- scb: scb/scb
- Sc5d: Sc5d<tm1Fdp>/Sc5d<tm1Fdp> PMID:12812989
- dft: dft/dft
- Pstpip2: Pstpip2<cmo>/Pstpip2<cmo> PMID:1686018; Pstpip2<cmo>/Pstpip2<cmo> PMID:16122996
- Acd: Acd<acd>/Acd<acd>
- Mhdakta26: Mhdakta26/Mhdakta26<+>
- Fgf3: Fgf3<tm1Mrc>/Fgf3<tm1Mrc> PMID:8223243; Fgf3<tm2Mrc>/Fgf3<tm2Mrc> PMID:8223243; Fgf3<tm2.1Sms>/Fgf3<tm2.1Sms> PMID:20171206; 1 more
- Pax3: Pax3<Sp>/Pax3<Sp>
- Npr3 (natriuretic peptide receptor 3): Npr3<lgj>/Npr3<lgj> PMID:10468599; Npr3<lgj-2J>/Npr3<lgj-2J> PMID:10468599; Npr3<lgj-3J>/Npr3<lgj-3J>; 2 more
- Mtf2: Mtf2<Gt(XD143)Byg>/Mtf2<Gt(XD143)Byg> PMID:17266133
- Vtl: Vtl/Vtl<+> PMID:15384171
- Lrp2: Lrp2<b2b2671Clo>/Lrp2<b2b2671Clo>
- Tsv: Tsv/Tsv; Tsv/Tsv<+>
- Mhdakta39: Mhdakta39/Mhdakta39<+>

Phenotype: kinked tail
a sharp bend or zigzag in the tail
Identifier: MP:0000585
Synonyms: crooked tail; kinky tail; tail kinks
Parent terms: is a abnormal tail morphology
